DNA Damage iModulon
Escherichia coli K-12 MG1655, iModulonDB, dataset precise1k

Regulator: LexA
Function: SOS response to DNA damage or inhibition of DNA replication
Category: Uncharacterized
Overlap with the known regulon: precision 94%, recall 29%
Method: independent component analysis of an RNA expression compendium
Expression variance explained: 0.22%

Member genes:
- polB (b0060): DNA polymerase II [Replication, recombination and repair]
- dinB (b0231): DNA polymerase IV [Replication, recombination and repair]
- uvrB (b0779): excision nuclease subunit B [Replication, recombination and repair]
- sulA (b0958): cell division inhibitor SulA [Cell cycle control, cell division, chromosome partitioning]
- dinI (b1061): DNA damage-inducible protein I [Replication, recombination and repair]
- umuD (b1183): DNA polymerase V protein UmuD [Transcription]
- umuC (b1184): DNA polymerase V catalytic protein [Replication, recombination and repair]
- ydjM (b1728): putative inner membrane protein regulated by LexA [Function unknown]
- cho (b1741): endonuclease of nucleotide excision repair [Replication, recombination and repair]
- yebF (b1847): secreted protein YebF [Function unknown]
- yebG (b1848): DNA damage-inducible protein YebG [Function unknown]
- recN (b2616): DNA repair protein RecN [Replication, recombination and repair]
- recX (b2698): RecA inhibitor RecX [Function unknown]
- recA (b2699): DNA recombination/repair protein RecA [Replication, recombination and repair]
- dinD (b3645): DNA damage-inducible protein D [Function unknown]
- lexA (b4043): DNA-binding transcriptional repressor LexA [Transcription]
- dinF (b4044): DNA damage-inducible protein F [Defense mechanisms]
- uvrA (b4058): excision nuclease subunit A [Replication, recombination and repair]
